GO term: GDP binding
Species: Pseudomonas aeruginosa PAO1
Database: Gene Ontology annotations
Description: Binding to GDP, guanosine 5'-diphosphate.
Identifier: GO:0019003
Parent terms: is a guanyl ribonucleotide binding; is a anion binding
Aspect: molecular function
Evidence codes: IEA electronic annotation

Genes annotated directly (1):
- obg (GTPase ObgE): enables, IEA
